Organism: Danio rerio
Source: Alliance of Genome Resources disease annotations
Evidence codes: IEA electronic annotation

Associated genes (1):
- ap2s1 (adaptor related protein complex 2 subunit sigma 1): implicated via orthology, IEA based on AP2S1 (Hsa)

Disease: familial hypocalciuric hypercalcemia 3
A familial hypocalciuric hypercalcemia that has material basis in heterozygous mutation in the AP2S1 gene on chromosome 19q13.
Identifier: DOID:0060702
Synonyms: AP2S1-RELATED CONDITION; familial benign hypercalcemia, Oklahoma type; familial benign hypercalcemia, Oklahoma variant; familial benign hypercalcemia, type III; familial hypocalciuric hypercalcemia type 3; familial hypocalciuric hypercalcemia type III
Parent terms: is a familial hypocalciuric hypercalcemia
